Organism: Homo sapiens
Source: MSigDB 2026.2.Hs, GO molecular function

Members (9):
TSPYL2 ALKBH2 BEND3 BNC1 MTOR MACROH2A1 DHX33 MAF1 GTF3C2

Set: GOMF_RDNA_BINDING
rDNA binding
Exact source: GO:0000182
